Organism: Homo sapiens
Source: CellMarker 2.0
Tissue: Lung
Condition: Non-small Cell Lung Cancer

Marker genes (1):
- FLT1 (fms related receptor tyrosine kinase 1): experiment (PMID 31591602)

Cell type: Vascular cell, Lung, Non-small Cell Lung Cancer
Papers: A clonal expression biomarker associates with lung cancer mortality. Nature medicine 2019 (PMID 31591602)
